purine-containing compound metabolic process
Rattus norvegicus, Gene Ontology annotations

The chemical reactions and pathways involving a purine-containing compound, i.e. any compound that contains purine or a formal derivative thereof.

Identifier: GO:0072521
Synonyms: purine and derivative metabolic process; purine-containing compound metabolism
Parent terms: is a metabolic process
Child terms with annotated genes: purine nucleobase metabolic process (22); purine nucleotide metabolic process (346); acyl-CoA metabolic process (89); coenzyme A metabolic process (18); purine nucleoside bisphosphate metabolic process (9); purine nucleoside metabolic process (37); urate metabolic process (18); purine-containing compound biosynthetic process (190); purine-containing compound catabolic process (129)
Aspect: biological process
Further genes annotated only to more specific terms: 479
Evidence codes: IEA electronic annotation

Genes annotated directly (2):
- Galk1 (galactokinase 1): involved in, IEA
- Galk2 (galactokinase 2): involved in, IEA
